Organism: Danio rerio
Source: Alliance of Genome Resources disease annotations
Evidence codes: IEA electronic annotation

Associated genes (1):
- tubb6 (tubulin, beta 6 class V): implicated via orthology, IEA based on TUBB6 (Hsa)

Disease: congenital facial palsy with ptosis and velopharyngeal dysfunction
A syndrome characterized by variable congenital nonprogressive bilateral facial palsy, velopharyngeal dysfunction, and ptosis, without limitation of ocular abduction, limb abnormalities, or impaired cognition that has material basis in heterozygous mutation in the TUBB6 gene on chromosome 18p11.
Identifier: DOID:0070743
Synonyms: FPVEPD; TUBB6-related condition
Parent terms: is a autosomal dominant disease; is a facial paralysis; is a syndrome
